Organism: Gallus gallus
Source: Gene Ontology annotations
Aspect: molecular function
Evidence codes: IBA biological aspect of ancestor; IEA electronic annotation; ISS sequence or structural similarity

Genes annotated directly (2):
- ADAT1: enables, ISS; IBA
- ADAT2: enables, IEA

Genes annotated directly: enables, IBA (4):
- ADAR
- ADARB1
- ADARB2
- LOC107051715 (uncharacterized LOC107051715)

GO term: tRNA-specific adenosine deaminase activity
Catalysis of the reaction: adenosine + H2O = inosine + NH4+, in a tRNA molecule.
Identifier: GO:0008251
Synonyms: tRNA-adenosine deaminase activity
Parent terms: is a adenosine deaminase activity; is a catalytic activity, acting on a tRNA
Child terms with annotated genes: tRNA-specific adenosine-37 deaminase activity (1); tRNA-specific adenosine-34 deaminase activity (1)
